Organism: Caenorhabditis elegans
Source: WormEnrichr library GO Biological Process 2018
Set type: genes annotated to a Gene Ontology biological process

Genes (14):
acl-1, acl-2, cept-1, cept-2, crls-1, ept-1, mboa-6, mboa-7, pcyt-1, pgs-1, pisy-1, pmt-2, psd-1, vacl-14

Gene set: glycerophospholipid biosynthetic process (GO:0046474)
